Organism: Canis lupus familiaris
Source: Gene Ontology annotations
Aspect: biological process
Evidence codes: IEA electronic annotation

Genes annotated directly: involved in, IEA (6):
SLC25A2, SLC25A29, SLC66A1, SLC7A1, SLC7A2, SLC7A6

GO term: L-lysine transmembrane transport
The directed movement of L-lysine across a membrane.
Identifier: GO:1903401
Parent terms: is a L-lysine transport; is a L-alpha-amino acid transmembrane transport
